# Adams-Oliver syndrome

Organism: Rattus norvegicus
Source: Alliance of Genome Resources disease annotations
Evidence codes: IEA electronic annotation

A syndrome characterized by defects of the scalp (aplasia cutis congenita), abnormalities of the fingers, toes, arms and legs.

Associated genes (7):
- Arhgap31 (Rho GTPase activating protein 31): implicated via orthology, IEA based on ARHGAP31 (Hsa)
- Dock6 (dedicator of cytokinesis 6): implicated via orthology, IEA based on DOCK6 (Hsa)
- Notch1 (notch receptor 1): implicated via orthology, IEA based on NOTCH1 (Hsa)
- Eogt (EGF domain specific O-linked N-acetylglucosamine transferase): implicated via orthology, IEA based on EOGT (Hsa)
- Dll4 (delta like canonical Notch ligand 4): implicated via orthology, IEA based on DLL4 (Hsa), Dll4 (Mmu)
- Rbpjl2 (recombination signal binding protein for immunoglobulin kappa J region-like 2): implicated via orthology, IEA based on Su(H) (Dme)
- Rbpj (recombination signal binding protein for immunoglobulin kappa J region): implicated via orthology, IEA based on Su(H) (Dme)

Identifier: DOID:0060227
Synonyms: absence defect of limbs, scalp, and skull; AOS; aplasia cutis congenita, congenital heart defect, and frontonasal cysts; aplasia cutis congenita with terminal transverse limb defects; aplasia cutis of the scalp; congenital defect of skull and scalp
Parent terms: is a ectodermal dysplasia; is a syndrome; is a scalp dermatosis; is a Congenital Limb Deformities
Child terms with annotated genes: Adams-Oliver syndrome 3 (1)
